Organism: Homo sapiens
Source: Enrichr library BioPlex 2017
Set type: proteins that physically interact with the named protein or belong to its complex
Resource: http://bioplex.hms.harvard.edu/

Genes (22):
ACAD9 BCKDHB CA5B CDO1 COX4I1 DCAF11 DLD ECHS1 FAHD2A GRPEL2 IDH3B LIPT1 MRM1 MRPS11 MRRF NOCT PPM1K PPTC7 PTGR3 RALB THEM4 TRMT61B

Gene list: DBT
